Organism: Mus musculus
Source: miEAA, miRTarBase mature

microRNAs (13):
mmu-miR-19b-3p, mmu-miR-216a-5p, mmu-miR-882, mmu-miR-136-5p, mmu-miR-3089-5p, mmu-miR-3062-5p, mmu-miR-1195, mmu-miR-185-5p, mmu-miR-1843a-5p, mmu-miR-124-3p, mmu-miR-3473a, mmu-miR-5135, mmu-miR-1943-5p

microRNA set: Ap3s2
